Organism: Homo sapiens
Source: Harmonizome dataset CTD Gene-Chemical Interactions
Set type: chemical
Association: gene-chemical associations by manual literature curation
Measurement: association by literature curation

Genes (11):
ITGB2, ITGAL, SELE, PGR, ICAM1, VCAM1, ITGB1, JUN, ITGA4, TNF, LPL

Set: ginsenoside Rh1
Link: http://ctdbase.org/detail.go?type=chem&acc=C425564
